translation regulator activity (GO:0045182)
Homo sapiens, miEAA, GO Annotations indirect mature

microRNAs (731):
hsa-let-7a-5p, hsa-let-7b-5p, hsa-let-7c-3p, hsa-let-7c-5p, hsa-let-7d-5p, hsa-let-7e-5p, hsa-let-7f-5p, hsa-let-7g-5p, hsa-let-7i-5p, hsa-miR-1-3p, hsa-miR-1-5p, hsa-miR-100-3p, hsa-miR-100-5p, hsa-miR-101-3p, hsa-miR-103a-2-5p, hsa-miR-103a-3p, hsa-miR-105-5p, hsa-miR-106a-5p, hsa-miR-106b-5p, hsa-miR-107, hsa-miR-10a-5p, hsa-miR-10b-5p, hsa-miR-1183, hsa-miR-1184, hsa-miR-1185-5p,
hsa-miR-1197, hsa-miR-1205, hsa-miR-122-5p, hsa-miR-1224-5p, hsa-miR-1226-3p, hsa-miR-1226-5p, hsa-miR-1227-3p, hsa-miR-1227-5p, hsa-miR-1229-3p, hsa-miR-1237-3p, hsa-miR-124-3p, hsa-miR-124-5p, hsa-miR-1248, hsa-miR-1249-5p, hsa-miR-1252-5p, hsa-miR-1253, hsa-miR-1255a, hsa-miR-1255b-5p, hsa-miR-1256, hsa-miR-125a-3p, hsa-miR-125a-5p, hsa-miR-125b-5p, hsa-miR-1260a, hsa-miR-1260b, hsa-miR-1264,
hsa-miR-1265, hsa-miR-1266-3p, hsa-miR-1267, hsa-miR-1273h-5p, hsa-miR-1275, hsa-miR-128-3p, hsa-miR-1285-3p, hsa-miR-1286, hsa-miR-129-5p, hsa-miR-1296-5p, hsa-miR-1298-5p, hsa-miR-1304-3p, hsa-miR-1304-5p, hsa-miR-130a-3p, hsa-miR-130b-3p, hsa-miR-132-3p, hsa-miR-1321, hsa-miR-133a-5p, hsa-miR-136-5p, hsa-miR-138-1-3p, hsa-miR-138-5p, hsa-miR-140-5p, hsa-miR-141-3p, hsa-miR-141-5p, hsa-miR-142-5p,
hsa-miR-143-5p, hsa-miR-144-3p, hsa-miR-1468-3p, hsa-miR-147a, hsa-miR-148a-3p, hsa-miR-148b-3p, hsa-miR-149-3p, hsa-miR-149-5p, hsa-miR-151a-3p, hsa-miR-152-3p, hsa-miR-153-3p, hsa-miR-1537-5p, hsa-miR-1538, hsa-miR-15a-5p, hsa-miR-15b-5p, hsa-miR-16-5p, hsa-miR-17-5p, hsa-miR-181b-5p, hsa-miR-181d-5p, hsa-miR-1825, hsa-miR-183-5p, hsa-miR-184, hsa-miR-185-3p, hsa-miR-186-5p, hsa-miR-188-3p,
hsa-miR-18a-5p, hsa-miR-190a-3p, hsa-miR-1911-3p, hsa-miR-192-3p, hsa-miR-192-5p, hsa-miR-193a-5p, hsa-miR-193b-3p, hsa-miR-194-5p, hsa-miR-195-5p, hsa-miR-196a-3p, hsa-miR-196a-5p, hsa-miR-196b-5p, hsa-miR-197-3p, hsa-miR-1972, hsa-miR-199a-3p, hsa-miR-199a-5p, hsa-miR-199b-5p, hsa-miR-19a-3p, hsa-miR-19a-5p, hsa-miR-19b-1-5p, hsa-miR-19b-2-5p, hsa-miR-19b-3p, hsa-miR-200a-3p, hsa-miR-200a-5p, hsa-miR-200b-5p,
hsa-miR-202-3p, hsa-miR-202-5p, hsa-miR-204-5p, hsa-miR-20a-3p, hsa-miR-20a-5p, hsa-miR-20b-5p, hsa-miR-21-5p, hsa-miR-211-3p, hsa-miR-211-5p, hsa-miR-2110, hsa-miR-2113, hsa-miR-2116-5p, hsa-miR-212-3p, hsa-miR-214-5p, hsa-miR-215-5p, hsa-miR-216b-5p, hsa-miR-217-5p, hsa-miR-218-5p, hsa-miR-219a-1-3p, hsa-miR-22-3p, hsa-miR-22-5p, hsa-miR-221-3p, hsa-miR-222-3p, hsa-miR-223-3p, hsa-miR-224-3p,
hsa-miR-224-5p, hsa-miR-2276-3p, hsa-miR-2276-5p, hsa-miR-2355-5p, hsa-miR-2467-3p, hsa-miR-2467-5p, hsa-miR-25-3p, hsa-miR-25-5p, hsa-miR-2681-5p, hsa-miR-26a-5p, hsa-miR-29a-3p, hsa-miR-29b-3p, hsa-miR-29c-3p, hsa-miR-301a-3p, hsa-miR-301b-3p, hsa-miR-302b-5p, hsa-miR-302d-5p, hsa-miR-30a-5p, hsa-miR-30b-3p, hsa-miR-30c-1-3p, hsa-miR-30c-2-3p, hsa-miR-31-5p, hsa-miR-3117-3p, hsa-miR-3120-5p, hsa-miR-3122,
hsa-miR-3124-3p, hsa-miR-3126-5p, hsa-miR-3127-5p, hsa-miR-3129-3p, hsa-miR-3135a, hsa-miR-3135b, hsa-miR-3138, hsa-miR-3145-5p, hsa-miR-3148, hsa-miR-3153, hsa-miR-3154, hsa-miR-3158-5p, hsa-miR-3160-3p, hsa-miR-3162-3p, hsa-miR-3163, hsa-miR-3173-3p, hsa-miR-3179, hsa-miR-3180-5p, hsa-miR-3185, hsa-miR-3187-3p, hsa-miR-3187-5p, hsa-miR-3188, hsa-miR-3192-3p, hsa-miR-32-5p, hsa-miR-320a-3p,
hsa-miR-323a-3p, hsa-miR-324-3p, hsa-miR-328-3p, hsa-miR-328-5p, hsa-miR-330-3p, hsa-miR-331-3p, hsa-miR-331-5p, hsa-miR-335-5p, hsa-miR-337-3p, hsa-miR-33a-5p, hsa-miR-33b-5p, hsa-miR-342-3p, hsa-miR-342-5p, hsa-miR-34a-5p, hsa-miR-34c-3p, hsa-miR-3605-5p, hsa-miR-3609, hsa-miR-361-5p, hsa-miR-3616-3p, hsa-miR-3618, hsa-miR-3619-3p, hsa-miR-363-5p, hsa-miR-3646, hsa-miR-3652, hsa-miR-3658,
hsa-miR-3662, hsa-miR-3664-5p, hsa-miR-3665, hsa-miR-3666, hsa-miR-3667-3p, hsa-miR-3668, hsa-miR-367-5p, hsa-miR-3671, hsa-miR-3672, hsa-miR-3678-3p, hsa-miR-3679-5p, hsa-miR-3680-3p, hsa-miR-3688-5p, hsa-miR-3689a-3p, hsa-miR-3689b-3p, hsa-miR-3689c, hsa-miR-3689d, hsa-miR-369-3p, hsa-miR-3692-5p, hsa-miR-3714, hsa-miR-371a-5p, hsa-miR-371b-5p, hsa-miR-372-5p, hsa-miR-373-3p, hsa-miR-373-5p,
hsa-miR-374a-5p, hsa-miR-374c-5p, hsa-miR-376c-3p, hsa-miR-377-5p, hsa-miR-378a-3p, hsa-miR-378a-5p, hsa-miR-378j, hsa-miR-379-3p, hsa-miR-3909, hsa-miR-3910, hsa-miR-3911, hsa-miR-3913-5p, hsa-miR-3914, hsa-miR-3915, hsa-miR-3918, hsa-miR-3919, hsa-miR-3924, hsa-miR-3927-3p, hsa-miR-3934-5p, hsa-miR-3935, hsa-miR-3937, hsa-miR-3943, hsa-miR-3960, hsa-miR-3973, hsa-miR-3975,
hsa-miR-411-3p, hsa-miR-412-3p, hsa-miR-423-5p, hsa-miR-424-5p, hsa-miR-4260, hsa-miR-4270, hsa-miR-4271, hsa-miR-4275, hsa-miR-4276, hsa-miR-4277, hsa-miR-4278, hsa-miR-4282, hsa-miR-4287, hsa-miR-4295, hsa-miR-4317, hsa-miR-4319, hsa-miR-432-5p, hsa-miR-4323, hsa-miR-4325, hsa-miR-4328, hsa-miR-4329, hsa-miR-4422, hsa-miR-4430, hsa-miR-4432, hsa-miR-4433a-3p,
hsa-miR-4433a-5p, hsa-miR-4433b-5p, hsa-miR-4434, hsa-miR-4435, hsa-miR-4436b-5p, hsa-miR-4441, hsa-miR-4446-5p, hsa-miR-4447, hsa-miR-4455, hsa-miR-4458, hsa-miR-4463, hsa-miR-4464, hsa-miR-4466, hsa-miR-4469, hsa-miR-4472, hsa-miR-4474-3p, hsa-miR-4477a, hsa-miR-448, hsa-miR-4480, hsa-miR-4487, hsa-miR-4493, hsa-miR-4499, hsa-miR-4500, hsa-miR-450a-1-3p, hsa-miR-450a-2-3p,
hsa-miR-450b-5p, hsa-miR-4510, hsa-miR-4516, hsa-miR-4517, hsa-miR-452-3p, hsa-miR-4520-3p, hsa-miR-4522, hsa-miR-4524a-3p, hsa-miR-4524b-3p, hsa-miR-4531, hsa-miR-4533, hsa-miR-454-3p, hsa-miR-454-5p, hsa-miR-455-3p, hsa-miR-455-5p, hsa-miR-4638-5p, hsa-miR-4639-5p, hsa-miR-4642, hsa-miR-4645-5p, hsa-miR-4650-3p, hsa-miR-4651, hsa-miR-4653-3p, hsa-miR-4656, hsa-miR-4659a-3p, hsa-miR-4659a-5p,
hsa-miR-4659b-3p, hsa-miR-4659b-5p, hsa-miR-4662a-3p, hsa-miR-4662a-5p, hsa-miR-4664-5p, hsa-miR-4665-5p, hsa-miR-4666a-5p, hsa-miR-4668-5p, hsa-miR-4673, hsa-miR-4677-5p, hsa-miR-4678, hsa-miR-4685-3p, hsa-miR-4688, hsa-miR-4689, hsa-miR-4694-3p, hsa-miR-4695-5p, hsa-miR-4696, hsa-miR-4697-3p, hsa-miR-4699-3p, hsa-miR-4701-5p, hsa-miR-4703-3p, hsa-miR-4704-3p, hsa-miR-4709-3p, hsa-miR-4710, hsa-miR-4716-3p,
hsa-miR-4718, hsa-miR-4721, hsa-miR-4725-3p, hsa-miR-4728-5p, hsa-miR-4733-3p, hsa-miR-4735-5p, hsa-miR-4739, hsa-miR-4745-3p, hsa-miR-4748, hsa-miR-4755-5p, hsa-miR-4756-3p, hsa-miR-4756-5p, hsa-miR-4761-3p, hsa-miR-4761-5p, hsa-miR-4762-3p, hsa-miR-4762-5p, hsa-miR-4763-5p, hsa-miR-4764-5p, hsa-miR-4767, hsa-miR-4768-3p, hsa-miR-4768-5p, hsa-miR-4773, hsa-miR-4774-5p, hsa-miR-4776-3p, hsa-miR-4776-5p,
hsa-miR-4779, hsa-miR-4782-5p, hsa-miR-4789-3p, hsa-miR-4793-3p, hsa-miR-4794, hsa-miR-4795-5p, hsa-miR-4796-3p, hsa-miR-4799-5p, hsa-miR-483-3p, hsa-miR-484, hsa-miR-485-5p, hsa-miR-486-3p, hsa-miR-490-3p, hsa-miR-490-5p, hsa-miR-491-5p, hsa-miR-494-3p, hsa-miR-495-3p, hsa-miR-496, hsa-miR-497-3p, hsa-miR-497-5p, hsa-miR-498-5p, hsa-miR-4999-5p, hsa-miR-5006-3p, hsa-miR-5009-3p, hsa-miR-5010-3p,
hsa-miR-5011-3p, hsa-miR-5011-5p, hsa-miR-504-5p, hsa-miR-505-3p, hsa-miR-505-5p, hsa-miR-506-3p, hsa-miR-507, hsa-miR-5087, hsa-miR-5088-3p, hsa-miR-5089-3p, hsa-miR-5093, hsa-miR-510-3p, hsa-miR-512-5p, hsa-miR-513b-5p, hsa-miR-5186, hsa-miR-5189-3p, hsa-miR-5189-5p, hsa-miR-518e-3p, hsa-miR-5191, hsa-miR-5195-5p, hsa-miR-5197-5p, hsa-miR-519a-3p, hsa-miR-519b-3p, hsa-miR-519c-3p, hsa-miR-519d-3p,
hsa-miR-520c-3p, hsa-miR-520g-3p, hsa-miR-520h, hsa-miR-522-3p, hsa-miR-526b-3p, hsa-miR-526b-5p, hsa-miR-532-3p, hsa-miR-539-5p, hsa-miR-541-5p, hsa-miR-544b, hsa-miR-545-3p, hsa-miR-548a-3p, hsa-miR-548ae-3p, hsa-miR-548ag, hsa-miR-548ah-3p, hsa-miR-548ah-5p, hsa-miR-548ai, hsa-miR-548aj-3p, hsa-miR-548aj-5p, hsa-miR-548am-3p, hsa-miR-548ao-5p, hsa-miR-548aq-3p, hsa-miR-548ar-3p, hsa-miR-548aw, hsa-miR-548ax,
hsa-miR-548az-3p, hsa-miR-548az-5p, hsa-miR-548ba, hsa-miR-548c-3p, hsa-miR-548e-3p, hsa-miR-548f-3p, hsa-miR-548f-5p, hsa-miR-548g-3p, hsa-miR-548g-5p, hsa-miR-548j-3p, hsa-miR-548s, hsa-miR-548t-5p, hsa-miR-548x-3p, hsa-miR-548x-5p, hsa-miR-552-3p, hsa-miR-557, hsa-miR-5572, hsa-miR-5579-5p, hsa-miR-558, hsa-miR-5580-3p, hsa-miR-5581-3p, hsa-miR-5582-3p, hsa-miR-5582-5p, hsa-miR-5583-3p, hsa-miR-5583-5p,
hsa-miR-5584-3p, hsa-miR-5584-5p, hsa-miR-561-3p, hsa-miR-564, hsa-miR-567, hsa-miR-5681a, hsa-miR-5681b, hsa-miR-5682, hsa-miR-5688, hsa-miR-5690, hsa-miR-5692a, hsa-miR-570-5p, hsa-miR-5702, hsa-miR-5703, hsa-miR-5706, hsa-miR-574-3p, hsa-miR-574-5p, hsa-miR-577, hsa-miR-580-3p, hsa-miR-585-5p, hsa-miR-587, hsa-miR-588, hsa-miR-589-3p, hsa-miR-590-3p, hsa-miR-592,
hsa-miR-593-5p, hsa-miR-596, hsa-miR-597-5p, hsa-miR-605-3p, hsa-miR-605-5p, hsa-miR-6069, hsa-miR-607, hsa-miR-6075, hsa-miR-6077, hsa-miR-6079, hsa-miR-608, hsa-miR-6086, hsa-miR-609, hsa-miR-612, hsa-miR-6125, hsa-miR-6126, hsa-miR-6127, hsa-miR-6129, hsa-miR-6130, hsa-miR-6131, hsa-miR-6133, hsa-miR-6134, hsa-miR-615-3p, hsa-miR-616-5p, hsa-miR-623,
hsa-miR-625-3p, hsa-miR-625-5p, hsa-miR-627-5p, hsa-miR-630, hsa-miR-642a-5p, hsa-miR-642b-5p, hsa-miR-644a, hsa-miR-646, hsa-miR-6499-3p, hsa-miR-6504-3p, hsa-miR-6509-5p, hsa-miR-651-3p, hsa-miR-6510-3p, hsa-miR-6513-5p, hsa-miR-6514-3p, hsa-miR-6515-3p, hsa-miR-6516-5p, hsa-miR-652-3p, hsa-miR-655-3p, hsa-miR-656-5p, hsa-miR-657, hsa-miR-658, hsa-miR-664a-5p, hsa-miR-665, hsa-miR-671-5p,
hsa-miR-6715a-3p, hsa-miR-6716-5p, hsa-miR-6717-5p, hsa-miR-6732-5p, hsa-miR-6733-5p, hsa-miR-6734-3p, hsa-miR-6734-5p, hsa-miR-6739-5p, hsa-miR-6740-5p, hsa-miR-6741-3p, hsa-miR-6743-5p, hsa-miR-6744-5p, hsa-miR-6745, hsa-miR-6747-3p, hsa-miR-6747-5p, hsa-miR-6749-3p, hsa-miR-675-5p, hsa-miR-6751-5p, hsa-miR-6752-5p, hsa-miR-6754-3p, hsa-miR-6754-5p, hsa-miR-6756-5p, hsa-miR-6757-3p, hsa-miR-676-5p, hsa-miR-6765-5p,
hsa-miR-6766-5p, hsa-miR-6769a-3p, hsa-miR-6770-5p, hsa-miR-6777-3p, hsa-miR-6779-5p, hsa-miR-6780a-3p, hsa-miR-6780a-5p, hsa-miR-6780b-5p, hsa-miR-6782-3p, hsa-miR-6785-5p, hsa-miR-6788-5p, hsa-miR-6790-3p, hsa-miR-6793-3p, hsa-miR-6794-5p, hsa-miR-6795-3p, hsa-miR-6795-5p, hsa-miR-6797-5p, hsa-miR-6798-3p, hsa-miR-6799-5p, hsa-miR-6803-5p, hsa-miR-6805-5p, hsa-miR-6807-3p, hsa-miR-6807-5p, hsa-miR-6809-3p, hsa-miR-6811-3p,
hsa-miR-6814-5p, hsa-miR-6817-3p, hsa-miR-6826-3p, hsa-miR-6828-5p, hsa-miR-6831-5p, hsa-miR-6832-3p, hsa-miR-6833-3p, hsa-miR-6834-5p, hsa-miR-6835-5p, hsa-miR-6837-3p, hsa-miR-6838-5p, hsa-miR-6839-5p, hsa-miR-6842-5p, hsa-miR-6844, hsa-miR-6845-3p, hsa-miR-6846-5p, hsa-miR-6848-5p, hsa-miR-6851-3p, hsa-miR-6851-5p, hsa-miR-6852-3p, hsa-miR-6858-5p, hsa-miR-6860, hsa-miR-6861-3p, hsa-miR-6864-3p, hsa-miR-6867-3p,
hsa-miR-6867-5p, hsa-miR-6868-3p, hsa-miR-6869-5p, hsa-miR-6871-3p, hsa-miR-6872-3p, hsa-miR-6873-3p, hsa-miR-6875-3p, hsa-miR-6875-5p, hsa-miR-6880-5p, hsa-miR-6881-3p, hsa-miR-6883-3p, hsa-miR-6883-5p, hsa-miR-6884-5p, hsa-miR-6885-3p, hsa-miR-6885-5p, hsa-miR-6886-3p, hsa-miR-6887-3p, hsa-miR-6887-5p, hsa-miR-6888-3p, hsa-miR-6888-5p, hsa-miR-6890-3p, hsa-miR-6891-5p, hsa-miR-6892-3p, hsa-miR-7-1-3p, hsa-miR-7-2-3p,
hsa-miR-7-5p, hsa-miR-7106-5p, hsa-miR-7108-5p, hsa-miR-7109-5p, hsa-miR-7110-3p, hsa-miR-7110-5p, hsa-miR-7111-3p, hsa-miR-7113-3p, hsa-miR-7160-3p, hsa-miR-7162-3p, hsa-miR-744-5p, hsa-miR-758-3p, hsa-miR-760, hsa-miR-764, hsa-miR-766-3p, hsa-miR-769-5p, hsa-miR-7702, hsa-miR-7703, hsa-miR-7706, hsa-miR-7844-5p, hsa-miR-7847-3p, hsa-miR-7850-5p, hsa-miR-7851-3p, hsa-miR-7852-3p, hsa-miR-7853-5p,
hsa-miR-7854-3p, hsa-miR-7855-5p, hsa-miR-8060, hsa-miR-8068, hsa-miR-8071, hsa-miR-8072, hsa-miR-8080, hsa-miR-8081, hsa-miR-8485, hsa-miR-877-3p, hsa-miR-877-5p, hsa-miR-887-5p, hsa-miR-889-3p, hsa-miR-891a-3p, hsa-miR-892b, hsa-miR-892c-5p, hsa-miR-9-5p, hsa-miR-92a-2-5p, hsa-miR-92a-3p, hsa-miR-92b-3p, hsa-miR-92b-5p, hsa-miR-93-5p, hsa-miR-935, hsa-miR-937-5p, hsa-miR-939-3p,
hsa-miR-942-5p, hsa-miR-944, hsa-miR-9500, hsa-miR-98-5p, hsa-miR-99a-5p, hsa-miR-99b-5p
